Set: psmd10
Species: Homo sapiens
Database: Harmonizome dataset GeneRIF Biological Term Annotations
Description: proteasome (prosome, macropain) 26S subunit, non-ATPase, 10. This gene encodes a subunit of the PA700/19S complex, which is the regulatory component of the 26S proteasome. The 26S proteosome complex is required for ubiquitin-dependent protein degradation. This protein is a non-ATPase subunit that may be involved in protein-protein interactions. Aberrant expression of this gene may paly a role in tumorigenesis. Two transcripts encoding different isoforms have been described. Pseudogenes have been identified on chromosomes 3 and 20.[provided by RefSeq, Mar 2011] (NCBI Entrez Gene Database, 5716)
Set type: biological term
Association: gene-biological term associations from literature-supported statements describing functions of genes
Measurement: association by literature curation

Genes (5):
- ASF1B (anti-silencing function 1B histone chaperone)
- MIR214 (microRNA 214)
- MIR605 (microRNA 605)
- PSMD10 (proteasome 26S subunit, non-ATPase 10)
- TP53 (tumor protein p53)
